Organism: Caenorhabditis elegans
Source: WormEnrichr library GO Molecular Function 2018
Set type: genes annotated to a Gene Ontology molecular function

Genes (95):
age-1 air-1 air-2 akt-1 akt-2 atl-1 atm-1 bub-1 C13B9.2 C26D10.4 C47B2.2 C55B6.1 cdk-5 cka-1 cka-2 ckb-2 ckb-4 coq-8 cya-1 cya-2 cyb-1 cyb-2.1 cyb-2.2 cyb-3 cyd-1
cye-1 dgk-1 dkf-2 dolk-1 egl-15 F07A11.5 F19B6.1 F26D11.1 F32D8.13 F46F11.1 flr-4 frk-1 gcn-2 ippk-1 jnk-1 kgb-1 kin-29 kin-3 ksr-1 ksr-2 let-363 lit-1 lrk-1 mak-1 mbk-2
mvk-1 nsy-1 pak-1 pdk-1 pdxk-1 pek-1 pgk-1 pifk-1A pifk-1B piki-1 pink-1 pkc-3 plk-1 pmk-1 pps-1 prpf-4 R11F4.1 rfk-1 riok-2 san-1 seld-1 sgk-1 shpk-1 smg-1 sphk-1
spk-1 T05G5.5 T12C9.7 tag-96 tlk-1 trr-1 unc-51 vps-34 vrk-1 W02H5.8 W05G11.2 wee-1.1 wee-1.3 wrm-1 wts-1 Y38E10A.8 Y65B4A.8 ZK938.3 zyg-1 zyg-8

Set: kinase activity (GO:0016301)
